Organism: Homo sapiens
Source: Harmonizome dataset HuGE Navigator Gene-Phenotype Associations
Set type: phenotype
Association: gene-phenotype associations by automated GWAS curation
Measurement: genetic association by text-mining

Genes (11):
- CA6 (carbonic anhydrase 6)
- GRM1 (glutamate metabotropic receptor 1)
- GRM4 (glutamate metabotropic receptor 4)
- SCNN1A (sodium channel epithelial 1 subunit alpha)
- SCNN1B (sodium channel epithelial 1 subunit beta)
- SCNN1G (sodium channel epithelial 1 subunit gamma)
- TAS1R1 (taste 1 receptor member 1)
- TAS1R3 (taste 1 receptor member 3)
- TAS2R13 (taste 2 receptor member 13)
- TAS2R38 (taste 2 receptor member 38)
- TRPV1 (transient receptor potential cation channel subfamily V member 1)

Gene set: Taste Threshold
